# PMC11236317-aging-16-205930-s001.pdf-0-CREB3L3_CREB3L3

Organism: Homo sapiens
Source: Harmonizome dataset Rummagene Transcription Factor Associations 2026
Set type: transcription factor
Association: gene-transcription factor associations from automated text-mining of biomedical literature
Measurement: association by text-mining

Genes (62):
- SULT2A1 (sulfotransferase family 2A member 1)
- KIF11 (kinesin family member 11)
- YTHDC1 (YTH N6-methyladenosine RNA binding protein C1)
- HAS3 (hyaluronan synthase 3)
- TET2 (tet methylcytosine dioxygenase 2)
- ODC1 (ornithine decarboxylase 1)
- TPO (thyroid peroxidase)
- PFKP (phosphofructokinase, platelet)
- FFAR1 (free fatty acid receptor 1)
- PIK3CG (phosphatidylinositol-4,5-bisphosphate 3-kinase catalytic subunit gamma)
- UCP1 (uncoupling protein 1)
- SERINC1 (serine incorporator 1)
- PDE4A (phosphodiesterase 4A)
- SRPRB (SRP receptor subunit beta)
- HSPA4 (heat shock protein family A (Hsp70) member 4)
- GBA1 (glucosylceramidase beta 1)
- MC4R (melanocortin 4 receptor)
- FUT5 (fucosyltransferase 5)
- INTS2 (integrator complex subunit 2)
- H1-5 (H1.5 linker histone, cluster member)
- HPGDS (hematopoietic prostaglandin D synthase)
- KCNG2 (potassium voltage-gated channel modifier subfamily G member 2)
- KMT5B (lysine methyltransferase 5B)
- CXCL8 (C-X-C motif chemokine ligand 8)
- EXOSC4 (exosome component 4)
- ENY2 (ENY2 transcription and export complex 2 subunit)
- SLC25A27 (solute carrier family 25 member 27)
- TRPV6 (transient receptor potential cation channel subfamily V member 6)
- AKT1 (AKT serine/threonine kinase 1)
- BAD (BCL2 associated agonist of cell death)
- GRIK2 (glutamate ionotropic receptor kainate type subunit 2)
- H3-3B (H3.3 histone B)
- SSBP1 (single stranded DNA binding protein 1)
- NMNAT1 (nicotinamide nucleotide adenylyltransferase 1)
- CIDEC (cell death inducing DFFA like effector c)
- PIK3R5 (phosphoinositide-3-kinase regulatory subunit 5)
- BRWD1 (bromodomain and WD repeat domain containing 1)
- TELO2 (telomere maintenance 2)
- MECR (mitochondrial trans-2-enoyl-CoA reductase)
- OPRM1 (opioid receptor mu 1)
- TRH (thyrotropin releasing hormone)
- DHX29 (DExH-box helicase 29)
- INPP5D (inositol polyphosphate-5-phosphatase D)
- MMP2 (matrix metallopeptidase 2)
- ACSF3 (acyl-CoA synthetase family member 3)
- LPL (lipoprotein lipase)
- ABCC3 (ATP binding cassette subfamily C member 3)
- CDK6 (cyclin dependent kinase 6)
- DGKQ (diacylglycerol kinase theta)
- NR5A2 (nuclear receptor subfamily 5 group A member 2)
- IKBKB (inhibitor of nuclear factor kappa B kinase subunit beta)
- SCN1A (sodium voltage-gated channel alpha subunit 1)
- DUSP6 (dual specificity phosphatase 6)
- TRPV5 (transient receptor potential cation channel subfamily V member 5)
- PKLR (pyruvate kinase L/R)
- EHMT2 (euchromatic histone lysine methyltransferase 2)
- PANK2 (pantothenate kinase 2)
- HTR3A (5-hydroxytryptamine receptor 3A)
- IRF4 (interferon regulatory factor 4)
- MTARC2 (mitochondrial amidoxime reducing component 2)
- MPO (myeloperoxidase)
- B4GALT2 (beta-1,4-galactosyltransferase 2)

Study: PMC11236317
